Relations of Homo sapiens TNXB in curated interaction databases, through Pathway Commons

TNXB interacts with BANP (IntAct/BioGRID) [PMID 21516116, 25416956, 32296183]; BCL2L11 (IntAct) [PMID 17446270]; CEACAM6 (IntAct/BioGRID) [PMID 32296183]; E2F3 (IntAct) [PMID 22157815]; FIGNL1 (IntAct/BioGRID) [PMID 28514442, 33961781]; HELZ (BioGRID) [PMID 33961781]; HTT (IntAct) [PMID 32814053]; P4HB (IntAct/BioGRID) [PMID 30021884]; PAK6 (BioGRID) [PMID 33961781]; POU6F2 (IntAct/BioGRID) [PMID 32296183]; RIGI (BioGRID) [PMID 32513696]; SEPTIN9 (BioGRID) [PMID 30975701]; TFAP2A (IntAct) [PMID 24835590]; TFAP2C (IntAct) [PMID 24835590]; TGFB1 (IntAct) [PMID 35443807]; TGFBR2 (IntAct) [PMID 35443807]; TGM7 (IntAct/BioGRID) [PMID 32296183]; VEGFA (HPRD) [PMID 11122379]; VEGFB (HPRD) [PMID 11122379].